Set: UMUC7
Species: Homo sapiens
Database: Harmonizome dataset DepMap CRISPR Gene Dependency
Description: Bladder Urothelial Carcinoma cell line (Cancer Dependency Map)
Link: https://depmap.org/portal/cell_line/ACH-001415
Set type: cell line
Association: gene-cell line associations by sensitivity of cell line to gene knockdown
Measurement: relative cell proliferation

Genes (982):
ZNF334, HMGN3, OTOF, POGLUT3, C6orf62, SLC17A2, ZNF557, FMO5, CPLANE1, TOMM40L, GLB1, DENND2B, MAGEB18, KCNAB3, TSPAN3, CHST7, MBOAT1, CDKN2C, KNG1, CLEC2A, UHMK1, RIMKLA, UBAP2, CYP4A22, PTPN3,
SLC8B1, CCDC30, BEST4, PRXL2C, B4GALT2, CTSH, FAM163A, IQCH, CHN1, ITGA11, DHX58, CYP11A1, CXCR3, EXO5, HSD17B2, CIMAP1C, VANGL1, TTLL9, PTGR1, KLHL4, GDPD5, BCORL1, PABPC1L, ITGAL, SVIP,
SOX4, ANKRD42, GPR150, TNFRSF17, TEX12, SERINC5, LIMK2, CPT1B, CILK1, NFIA, SLC35F2, TECRL, TRMT61B, ATP6V1E2, SPHKAP, ZSWIM1, SERPINB7, GORASP2, EXPH5, RHBDD1, RETREG1, DUSP18, PLP2, FLYWCH2, SPATA13,
TAFA1, SLC5A6, ALDH5A1, CRB1, PLXNA4, TATDN3, HSD17B14, IL13, SELENOK, AKR1B1, ATPSCKMT, N4BP2L2, HOXA9, C6orf58, KIAA0319, IL32, PPP1R15A, CIMIP6, DYNLT4, SEC23B, MUTYH, STRIP2, PRSS35, GCNT3, ZNF134,
OR6K3, FILIP1, CLCA2, ZYG11A, RTP2, DNAJC12, MAN2C1, TMIGD1, CD27, DYNLT3, NRGN, CEP72, TTPAL, ZXDA, CUL4A, ZNF416, RADX, POU6F2, P3H1, MMP25, SLC35F1, TMEM268, CSN3, GOLM1, WNT8A,
METTL25B, HABP4, TOR1AIP1, TMEM144, INPP5E, PZP, CGREF1, ARFGAP2, CDKAL1, WDR47, TM4SF4, PLA2G7, PHEX, SLC30A7, AQP11, ZNF260, CCR10, GRIA4, GJA5, STX8, PPFIBP2, TACC1, EAF2, TASOR2, DOCK9,
SH3GLB1, STYK1, FGF1, RANGRF, SYDE1, CYP4X1, NRG2, MAPK8IP1, TMC2, GNRH2, SLC1A7, SLC35E4, LRRC4B, SYNPO2, SHOC1, PABIR3, SLC8A1, ABLIM1, SCAMP5, ZNF691, GCFC2, ZC3H12C, SPTBN2, TSACC, SNN,
CCR9, TBX22, ALOX12B, ARG1, ARHGEF2, INA, ZFP90, ACSS3, SLC51B, ZNF32, PHTF1, ANGPT2, DCST1, SULT6B1, SHMT1, CFAP126, RABL6, PRR19, SLTM, HLA-DQB1, ZFYVE28, POMT1, TAS2R14, POMGNT1, MYO7A,
HS3ST4, HNRNPLL, ATP1A4, YTHDC2, SACK1F, PNRC1, SSUH2, SZT2, DHRS2, PON3, PHKG2, FGFBP1, TMOD4, GPLD1, HYI, ADD2, JMY, LRRC71, TAP1, OLIG1, ZBTB21, H4C16, TEKT5, SLC16A9, CD40,
RIBC1, H1-4, TAS2R38, IL17RD, RHOBTB1, CDC50B, SAR1B, TM2D1, BMP5, LDLRAD1, NDST3, RPS6KL1, TCHH, CEBPD, FOXE3, APOL5, TAFA4, IL4R, C1QTNF7, ZNF234, RAG1, USP11, LRRC20, PIGM, ASB8,
WFDC1, CFAP184, ADA2, ULK2, LEPR, ZC3H7B, SELENOV, ERCC6L2, TAS2R5, HGD, ZSWIM5, GDA, MB21D2, GC, SLC9B2, NNMT, APCS, LACTB, POPDC2, SIGLEC1, AP3S1, SLC2A4, GSPT2, SMPX, RXRG,
BIRC3, USP53, AP4B1, SACK1G, TNC, ITLN2, STARD4, HYDIN, NPR3, ARHGEF28, PCSK9, CZIB, NXPE4, SMOC2, MLKL, DENND2C, DNAH2, PBLD, HSBP1L1, GARNL3, CCR8, IFI44, AAMDC, KRCC1, ARL4D,
KIF9, PARPBP, MRAS, CABCOCO1, KRTCAP3, RFX5, TIE1, KRTAP26-1, ACSM6, ARHGEF3, GRXCR2, GLTP, IFT43, DNAJC1, ABCB4, PCDH18, SLC35D2, ZNF165, GBA1, TNFSF9, CLEC18A, ZNF558, HOXD1, S100A16, SEZ6L2,
STRA6, ADCY4, COL6A3, GGT7, ANKRD13A, DOK6, SCNN1B, ANKEF1, CTTNBP2NL, ERP29, ZNF684, NTSR2, MEFV, IL17RB, PDIA5, GMPR2, NPNT, CST5, DAZL, LRRC31, MFAP3, CELF3, KANK3, DNAJC18, ZNF112,
CCR4, PLBD1, TRIM21, CCDC34, GNPTG, NXNL2, MMP24, ZNF19, HOMEZ, GIPC1, KRT9, FOXD2, CCNE1, PIK3R1, FLVCR2, TAS2R41, ITM2B, FRK, ANKRD34A, C18orf63, WFIKKN2, SRXN1, KBTBD6, SKOR1, MOBP,
CCL8, ITM2A, CIB2, LPIN3, PRKCH, SPRR3, C19orf47, MAGEC3, CFH, CCR5, USP45, H3C10, APOBEC3B, CYP4Z1, COL9A2, GPRC5A, RITA1, EZH1, MYO15A, SEMA4A, PRR23A, GRIPAP1, OR2AP1, OLIG2, SMO,
SIKE1, CCDC17, KLHL11, CRB2, SH3TC1, WLS, H4C3, ATP8A2, BBOF1, PCGF2, CPPED1, ZNF248, SRA1, SLC25A24, PCDHB6, UBE2R2, DLX3, CEP78, CLK3, EPB41L4B, CRTC1, HOXC8, RIMS1, ZNF211, FBXO22,
SPINT3, FAXC, KCNAB1, ZNF81, CTXN3, FNDC11, GIT2, TDRD7, CYP27C1, SH2D7, KLHDC8B, PATJ, RIIAD1, RNASE9, CMTM3, SNAP29, TNFAIP1, NEK7, FXR2, LRRC30, FIMP1, UBE2Q1, JAKMIP2, AK8, DENND4B,
CTSK, RASA3, KCNN3, FKBP10, BMF, AHSG, CASR, ZMYND12, ZNF687, OTOR, PTRHD1, TSNAXIP1, CACNA1G, DNAAF6, ZNF235, WNT9B, RASSF6, GPATCH8, FAXDC2, PLK2, PGBDF, SPOPL, TMEM61, FOXJ3, IGFBP3,
ZPBP2, MAP6D1, INSRR, FAM178B, CRHR2, PCDH11X, DUSP8, NOX1, EDNRB, MSTN, RBMXL3, LAMC2, LDLRAD3, KRT25, UBE2QL1, SPATA18, NFKBID, GBP2, SYT11, AQP6, LDOC1, SLC5A1, TFDP2, CPA4, UBAP1L,
NUDT17, BICRAL, MBNL3, WNT8B, TUSC3, PREX2, HIPK3, PEAR1, DPYD, CLCN5, BAALC, OAF, LGALS16, DNAAF9, ZNF879, GPR179, LRRC36, WDR13, SMYD2, CHD1L, CCDC24, ABTB1, NTF3, CAVIN4, DACT3,
SH2D1B, GUCY1A2, C10orf71, SUSD2, KRTAP22-1, CCDC181, ART4, PGM1, ZNF793, CA4, SCAMP3, IGIP, ZNF850, ANKRD66, ZC3H7A, TMPRSS2, MAP3K11, ARMC9, PPIP5K1, ZNF280C, CLEC4A, STRADA, CDK20, CD8A, CD36,
PRSS54, GJB7, LGSN, SELE, IDNK, PTCH2, DRAM2, SLC25A39, SERPINA10, IL10RA, SLC35E1, LURAP1, DDR2, SPPL2C, GAD1, TENT5C, MCU, GAS2, SLC9C2, PLBD2, ARHGEF9, ZNF224, MYO1E, PRICKLE2, ASZ1,
LRP3, ATCAY, ALPK2, EDN2, GMNC, SEZ6, GAP43, RFXAP, ZP2, INSC, FCRL5, MAG, RAB33A, MINDY4, TWF2, PEX11B, C1orf56, CACFD1, P2RY1, LPO, RCN3, HID1, PRSS22, CD200, GPA33,
GOPC, TSPAN16, GPR75, TRIM6, MUC7, NRSN1, TIGD4, AOC3, GPRC5B, MYL6B, GATAD2B, C9orf40, MYH1, ASB10, AQP9, TNS3, ADRA1A, SLC5A9, CCK, EMC9, ADGRL2, BAAT, ZNF280D, MAGEC2, PSPC1,
NKIRAS1, CELA1, TAOK2, ZNF385B, ROPN1L, ST6GAL1, ZFP69B, SSX3, LRP4, PLAAT2, ADGRG5, SLC35E3, SDCBP2, IL17REL, PRMT7, DEFB118, HS6ST2, UBQLNL, HDHD2, GRID2, IQCF2, USP13, PRR23B, FGB, KRT28,
CUL5, CFAP20DC, PNMT, ZNF668, TDRD5, NRN1, CEP20, HJV, RASGRF1, CEP126, OR56B4, ROR2, DBNDD2, PRR32, FADD, ARSJ, NPY5R, RMND5A, IFIT1, SAXO6, ACOT11, MMP3, ZNF177, PAQR6, ANKHD1,
DHX34, CHIC2, LCTL, MYH10, BROX, SHOX2, F9, OR9I1, OR10H1, VCPKMT, TAOK1, KRT15, NPTXR, KLF11, NUDT10, SLFN12, H1-2, CHTOP, SORBS1, CHRM2, GZMA, LRATD2, GEM, HSPA1L, ABHD15,
RGS11, STPG2, ZSWIM3, FOXN4, TRIM71, STAT5B, SDR9C7, ACVR2A, ALDH18A1, VPS26B, MKS1, PMS2, ZNF799, SCPEP1, RASGRF2, DLX5, CYB5R2, LAMB2, KLRG2, FNDC7, ATOH1, PSG4, SLC6A14, ACAD10, ATL1,
ZMAT4, FYB2, IL18, RTL9, KBTBD7, ATP1B4, SCARA3, CPT1A, POLR3G, TMC5, CAPN2, RNASE1, RNF222, FAM186B, MAPRE2, GCC2, UACA, TMEM178A, FGF13, RGS16, TMEM169, ANKRD37, RCSD1, STH, OR4F6,
AIMP2, TAS2R9, FAM168A, MINPP1, SHKBP1, PATE1, RILP, TBC1D2B, CD22, CUL9, STARD8, CCDC120, ERBB2, NPFFR2, PACSIN3, KRTAP12-3, ELMOD1, PLAUR, TLCD1, MAPKBP1, CFAP141, CCNI, CNTRL, PRCP, TEX55,
APIP, SCG5, TRAM1, LYSMD1, SERPINB3, CEACAM1, CHRNB4, CIART, TSPAN14, IL36R, SLC6A1, GPX1, KRT14, UQCC5, BMP10, HLA-DQA2, MID2, DDB2, MYO1F, FAM185A, PTPRF, PGLYRP4, XK, HECTD3, SPARC,
VIPR2, TRAF4, SCN1B, ZNF223, PDLIM2, HOXA1, TNS2, GNRHR, FRMPD2, FBXL22, SCNN1A, C21orf91, CDON, CHRNB1, STAB2, ST7, SPINK4, EIF4EBP2, PCSK4, TMEM229B, MGST2, DCBLD1, PLXNB2, ENPP3, SLC38A12,
MROH2B, BSX, TMT1B, PJA2, NRARP, ATL3, EML4, DNAJB14, PDK2, STK39, ARR3, STYXL1, GALC, PNPLA6, TAS2R16, NID1, ZNF530, GUCA1C, MYO18A, NAT1, IL11, SHE, SIGMAR1, RNF217, PKP1,
TNK1, TMLHE, FOXN3, CFAP276, SYT1, LMOD1, PDZK1IP1, CDH24, ANKRD35, SLC6A5, ZNF71, SULT1C3, ABCB8, USP33, GLB1L, TEX11, TLL2, SOAT2, TEX14, KRTAP4-3, KLRD1, GPR171, EPHX3, RAP1GAP2, ARB2A,
CATSPERB, ASAH2, SCGB1D2, ANO6, NPEPPS, MAP10, POU5F2, CCL14, TMX4, FSCN1, MTFP1, GLDN, CTAGE9, SMIM21, CDKN1C, EPB41L1, CPNE9, BRINP3, TTC39A, LIPI, PLOD2, MANSC4, TMPRSS5, ANKK1, CHRM5,
MMP7, FSCN3, FBXO41, OSBPL3, NID2, INHBA, SCNM1, CSKMT, CADM1, ATP1B2, OTULIN, DEFB127, USP24, MXD1, CNIH1, RASD1, MC5R, ADGRF5, GPR162, TPP2, ARMC3, SLC10A4, CERS1, CSNK1G1, ADPGK,
CLEC4E, UPK1B, AHNAK2, LHFPL7, MAD1L1, USP43, FCER1G, ESRP2, HSDL1, OIT3, PREX1, C17orf58, H2AC7, MOB3C, PLAAT5, TBC1D8, CIC, EPS8L3, NMS, BPI, OR2T12, COL15A1, SLIT2, BACE2, ZIM3,
GARIN3, P3H4, CFAP221, PGAP1, ESYT1, CDNF, KCNQ3, RMND5B, MATN3, UPK2, VCF2, OSBPL1A, GSDMD, UBE4A, NUAK2, RASGEF1A, CALCA, OGN, KRT33A, ZNF491, NT5C1B, VWA5B2, LRRC1, WDFY1, IL18RAP,
SELP, PCDHGB7, BMP8B, TMEM207, USP40, SMAD6, PLEKHM1
